Gene list: Autoimmune hepatitis
Species: Homo sapiens
Database: Enrichr library Rare Diseases GeneRIF ARCHS4 Predictions
Set type: genes associated with a disease
Resource: https://www.ncbi.nlm.nih.gov/gene/about-generif

Genes (200):
ACSL1, ADA2, ADAM8, ADCY7, ADGRE2, ADGRE5, ADORA2A, ALOX5, AMPD3, ANXA11, AOAH, AP5B1, APBB1IP, APOBR, APOL3, APOL6, AQP9, ARAP1, ARHGAP27, ARHGAP30, ARHGAP4, ARHGAP45, ARPC1B, ARRB2, BCL3,
C3AR1, C5AR1, CASP4, CASP5, CCR1, CCR5, CD274, CD4, CD40, CD53, CD68, CDC42SE1, CEBPB, CORO1A, CSF2RB, CSK, CTDSP1, CTSH, CTSS, CTSZ, CYBA, CYTH1, CYTH4, DHX58, DOCK2,
DTX3L, EFHD2, EHBP1L1, EHD1, ELF4, ELL, EMILIN2, EPSTI1, FCER1G, FCGRT, FGR, FMNL1, FURIN, GAK, GBP2, GMIP, GNAI2, GPSM3, GRAMD1A, GRK2, GRN, HCK, HCLS1, HELZ2, HLA-A,
HLA-B, HLA-DRB1, HLA-E, ICAM1, IFI30, IFNGR2, IL10RA, IL17RA, IL4R, IL6R, IRF1, IRF5, IRF7, IRF9, ISG20, ISY1-RAB43, ITGAX, LAP3, LAPTM5, LCP1, LCP2, LGALS9, LILRA6, LILRB1, LILRB2,
LILRB3, LILRB4, LITAF, LRP10, LSP1, LYN, MAN2B1, MAPKAPK2, MGAT1, MPEG1, MVP, MX2, MYD88, MYO1F, MYO1G, MYO9B, NADK, NCF1, NCF1B, NCF1C, NCF2, NCKAP1L, NFKB1, NFKB2, NFKBIE,
NINJ1, NLRC5, NOD2, OAS1, OAS2, OGFR, OSCAR, PARP10, PARP12, PARP14, PIK3AP1, PIK3R5, PILRA, PIM3, PLAUR, PLCB2, PLEKHO2, PPM1M, PPP1R18, PRKCD, PSD4, PTAFR, PTPN6, RAPGEF1, RASSF5,
RELB, RHOG, RIN3, RNF19B, RPS6KA1, RUNX3, SBNO2, SECTM1, SH3BP1, SIGLEC1, SIGLEC9, SIPA1, SLAMF7, SLC15A3, SLC43A2, SMAP2, SPI1, SQOR, STAT6, STK40, STX11, STXBP2, SUSD6, TAP1, TCIRG1,
TEP1, TGFB1, THEMIS2, TICAM1, TLR2, TLR8, TMBIM1, TMEM127, TNFAIP2, TNFRSF14, TNFRSF1B, TNIP1, TOM1, TRAF1, TRIM25, TYK2, TYMP, TYROBP, UNC93B1, VASP, VAV1, WAS, WIPF1, ZC3H12A, ZNFX1
